# quaternary ammonium group transport

Organism: Homo sapiens
Source: Gene Ontology annotations
Aspect: biological process
Evidence codes: IBA biological aspect of ancestor; IDA direct assay; IEA electronic annotation; IMP mutant phenotype

The directed movement into, out of or within a cell, or between cells, by means of some agent such as a transporter or pore of quaternary ammonium compounds, any compound that can be regarded as derived from ammonium hydroxide or an ammonium salt by replacement of all four hydrogen atoms of the NH4+ ion by organic groups.

Genes annotated directly (5):
- SLC22A1 (solute carrier family 22 member 1): involved in, IDA (has target start location external side of plasma membrane; has target end location cytoplasmic side of plasma membrane; has input tetraethylammonium chloride) PMID:23567998; IEA
- SLC22A2 (solute carrier family 22 member 2): involved in, IEA
- SLC22A3 (solute carrier family 22 member 3): acts upstream of or within, IDA PMID:10966924 | involved in, IDA (has target start location external side of plasma membrane; has target end location cytoplasmic side of plasma membrane; has input tetraethylammonium; part of xenobiotic transport) PMID:20858707; IEA
- SLC22A4 (solute carrier family 22 member 4): involved in, IDA (has target start location external side of plasma membrane; has target end location cytoplasmic side of plasma membrane; has input tetraethylammonium chloride) PMID:23567998; IDA PMID:9426230; IBA; IEA
- SLC22A5 (solute carrier family 22 member 5): involved in, IMP PMID:10454528; IMP PMID:10966938; IDA (has target start location external side of plasma membrane; has target end location cytoplasmic side of plasma membrane; has input tetraethylammonium chloride) PMID:23567998; IDA PMID:9618255; 1 more

Further genes annotated to more specific terms (12):
SLC6A12, SLC16A9, SLC25A20, SLC25A19, SLC6A20, SLC7A6, SLC6A14, SLC44A4, SLC22A15, PDZK1, SLC38A2, SLC22A16

Identifier: GO:0015697
Synonyms: quaternary amine transport; quaternary ammonium compound transport
Parent terms: is a nitrogen compound transport
Child terms with annotated genes: amino-acid betaine transport (13); thiamine pyrophosphate transmembrane transport (2); O-acyl-L-carnitine transmembrane transport (2)
